Organism: Candida albicans SC5314
Source: Gene Ontology annotations
Aspect: molecular function
Evidence codes: IBA biological aspect of ancestor

Genes annotated directly (2):
- TPO3: enables, IBA
- TPO4 (Tpo4p): enables, IBA

GO term: spermine transmembrane transporter activity
Enables the transfer of spermine from one side of a membrane to the other. Spermine is a polybasic amine found in human sperm, in ribosomes and in some viruses, which is involved in nucleic acid packaging. Synthesis is regulated by ornithine decarboxylase which plays a key role in control of DNA replication.
Identifier: GO:0000297
Parent terms: is a polyamine transmembrane transporter activity
